Transcription factor: ZNF598 (zinc finger protein 598, E3 ubiquitin ligase)
Species: Homo sapiens
Database: ChEA3 tissue library, ovary
Content: genes co-expressed with the factor in samples of this tissue

Co-expressed genes (300):
TELO2 NELFB CHTF18 E4F1 INTS1 DDX54 MLST8 BRAT1 RAB40C POLD1 FUS TMEM259 TEDC2 RNF126 GPSM1 NRGN ZNF205 PTPN23 PIGQ HNRNPM WDR6 RABL6 ZNF668 RNF26 DVL3
C1orf159 INPP5E RECQL4 KATNB1 NAA60 TRMT61A UBALD1 TBL3 ZNF282 TMEM201 CCDC78 RNPS1 FAM171A2 RTN4R DNAAF5 SH3GL1 TTYH3 TSC2 ARMC5 SCARF2 CCDC71 WDR18 CSNK1G2 CEP131 FASN
FBXW5 TCF3 ARFGAP1 PTBP1 MCM2 ZNF786 SF3A2 PKD1P6 REXO1 ANTKMT NDOR1 VASN PRKAR1B WDR24 PHRF1 RHBDL1 IFRD2 MAPK8IP3 RBM14 THAP4 BCL9L STUB1 MTA1 SLC4A2 ATAD3A
ATG4B SGTA MLLT1 RP11-460E7.8 FSCN1 GTPBP6 CD276 MAFIP HCFC1 PKMYT1 FAAP100 RAB11B PKD1P1 BTBD2 NPRL3 GFER ESPNL MED16 GPR137 KIAA2013 SPINDOC RP11-274B21.3 PPAN IRF2BP1 FOXP4
TEDC1 GTF2F1 OAF CLCN7 LRRC4B PDZD4 TSR3 KEAP1 NTN3 NCLN FLYWCH1 KCNJ12 B4GALNT4 NT5DC2 TTLL12 ARHGDIA NRXN2 H2AX EME2 CHERP ALX4 KRABD3 DUS1L SAPCD2 DOHH
LLGL1 GIT1 ARHGEF17 HSPBP1 TCEA2 LONP1 GLIS2 MAP1S CASKIN1 ZNF703 AL034550.1 NOSIP DUS3L MYPOP TLE5 ATN1 MEN1 MCM5 ERF CAPN10 ADGRB2 PCGF2 DDX12P FANCA TUBGCP2
ZNF787 PNPLA2 CHMP1A KCTD5 PRPF19 ADRM1 TP53I13 DUSP9 ABHD16B NOTCH3 SPSB3 CIZ1 CLUH TMEM161A FOXD4 GLI4 MED22 TMEM250 DMWD ZNF358 WASH2P NLE1 FBXL19 LRPAP1 HGS
MPP3 FOXD4L1 NCOR2 FZD2 SSNA1 CCNF JMJD8 GLI2 GRWD1 C1QL4 NCDN NCKIPSD MRPS34 LA16C-306E5.2 BCKDK RBMXL3 ZSWIM9 CSPG4 REPIN1 ADRA1D HIRA POMGNT2 FLRT1 ARX RP11-1212A22.1
PNKP DGKZ ARHGAP39 LRRTM1 CDK11B ZNF768 CYP26B1 TRAF7 TSSC4 PCDH8 NTHL1 ABL1 RFX1 CACTIN ABHD17A ORAI1 EEFSEC DPYSL4 RP13-608F4.5 CLIP3 AC012358.4 TNRC18 PEX10 EDC4 MAP2K2
PDK2 RHBDD3 TAF1C TMEM132E ATP13A1 MRPS2 UNKL AP3D1 CCDC124 RTL8C CRIPAK TMEM115 PGP ZNF628 RPTOR NLGN2 HNRNPA0 FGFR1 LDB1 DNASE1L2 AMDHD2 GAS2L1 ISYNA1 MEX3D TONSL
HNRNPA3 AC093838.4 SRM DDX11 QSOX2 SMARCA4 WIZ SNRNP70 SPATA25 VAX2 ZNF212 NUBP2 NEURL4 DNPH1 DDX41 PAQR4 DVL1 SCRIB DAZAP1 LRRC14 ULK1 ATP6V0C AMPD2 DVL2 MIB2
JMJD4 ARFRP1 TRIM28 PHC1P1 WDR90 SNHG33 LTBP4 MED24 THOP1 CHPF XPO6 SIGMAR1 ADAM11 EVA1B E2F4 ZNF414 TMEM132A BCAR1 ROR2 MED26 ADISSP TRAPPC5 KHSRP TMEM175 TRMT2A
